Leukemia_Li07_12genes_Anti-apoptosis
Homo sapiens, GeneSigDB

Supplementary Table1a Genes over-expressed in the highest PKC-? expressing (quartile 4) DLBCL patients: Anti-apoptosis 

Tissue: Leukemia
Study organism: Human
Platform: affy_Hu6800
Source paper: PMID 17313671, SuppTable1a1

Genes (11):
CARD8, BTK, RPS6KA1, PDCD4, SET, UGGT1, PIM1, S1PR1, IL24, SH3BP5, BCL2
